GO term: positive regulation of receptor-mediated endocytosis
Species: Mus musculus
Database: Gene Ontology annotations
Description: Any process that activates or increases the frequency, rate or extent of receptor mediated endocytosis, the uptake of external materials by cells, utilizing receptors to ensure specificity of transport.
Identifier: GO:0048260
Synonyms: positive regulation of receptor mediated endocytosis; up regulation of receptor mediated endocytosis; up-regulation of receptor mediated endocytosis; upregulation of receptor mediated endocytosis
Parent terms: is a positive regulation of endocytosis; is a regulation of receptor-mediated endocytosis
Regulates: positively regulates receptor-mediated endocytosis
Child terms with annotated genes: positive regulation of receptor internalization (36); positive regulation of receptor-mediated endocytosis involved in cholesterol transport (2); positive regulation of clathrin-dependent endocytosis (5)
Aspect: biological process
Evidence codes: IBA biological aspect of ancestor; IDA direct assay; IEA electronic annotation; IGI genetic interaction; IMP mutant phenotype; ISO sequence orthology; ISS sequence or structural similarity

Genes annotated directly (13):
- Bicd1 (BICD cargo adaptor 1): involved in, IBA; ISO
- C3 (complement component 3): involved in, IGI with UniProtKB:P05555 (has input amyloid-beta complex; has input App; occurs in microglial cell; part of amyloid-beta clearance) PMID:20199584; IMP (has input amyloid-beta complex; occurs in microglial cell; part of amyloid-beta clearance; has input ComplexPortal:CPX-1139) PMID:22438044
- Cbl (Cbl proto-oncogene): involved in, ISS; IEA; ISO
- Ccl19 (C-C motif chemokine ligand 19): involved in, IDA PMID:12609829
- Ccl21a (C-C motif chemokine ligand 21 (serine)): involved in, IDA PMID:12609829
- Ccr7 (C-C motif chemokine receptor 7): involved in, IDA PMID:12609829
- Clu (clusterin): involved in, ISS; IEA; ISO
- H1f1 (H1.1 linker histone, cluster member): involved in, IDA (occurs in macrophage; occurs in liver; has input Tg) PMID:9664069
- Hip1 (huntingtin interacting protein 1): involved in, IMP PMID:11577110; IEA; ISO
- Il4 (interleukin 4): involved in, IDA (occurs in microglial cell; has input ComplexPortal:CPX-1139; occurs in microglial cell; has input ComplexPortal:CPX-1107) PMID:18941241; ISO; IEA
- Ldlrap1 (low density lipoprotein receptor adaptor protein 1): involved in, ISS; IEA; ISO
- Ppt1 (palmitoyl-protein thioesterase 1): involved in, ISS; ISO
- Sgip1 (SH3-domain GRB2-like (endophilin) interacting protein 1): involved in, IMP PMID:17626015 | acts upstream of or within, IMP (occurs in neuroblast (sensu Vertebrata)) PMID:17626015

Genes annotated directly: involved in, ISO (7):
Ap2a1 Kif3a Nsf Pld2 Serpine1 Syne1 Synj1

Genes annotated directly: involved in, IEA; ISO (5):
- Hfe (homeostatic iron regulator)
- Trf (transferrin)
- Rab21 (RAB21, member RAS oncogene family)
- B2m (beta-2 microglobulin)
- Vtn (vitronectin)

Further genes annotated to more specific terms (40):
Angpt1, Ptpn5, Dtnbp1, Tbc1d5, Pick1, App, Hamp2, Dnm2, Dab2, Drd2, Arrb1, Anxa2, Apln, Pard3, Plk2, Egf, Vegfa, Sfrp4, Syk, Ntf3, Plcg2, Fmr1, Grem1, Hip1r, Ahi1,
Wnt3a, Synj2bp, Atad1, Aplnr, Pcsk9, Insr, Ap2m1, Magi2, Dgkd, Arrb2, Wasl, Cd63, Apela, Sele, Hamp
